Organism: Caenorhabditis elegans
Source: WormEnrichr library GO Molecular Function 2018
Set type: genes annotated to a Gene Ontology molecular function

Genes (15):
- cpna-3 (VWFA domain-containing protein)
- cpna-4 (Copine C-terminal domain-containing protein)
- cpna-5 (Copine family protein 5)
- esyt-2 (C2 domain-containing protein)
- fer-1 (C2 domain-containing protein;Sperm vesicle fusion protein fer-1)
- gem-4 (Nicotinic receptor-associated protein 1)
- nex-1 (Annexin)
- nra-1 (Nicotinic receptor-associated protein 1)
- snt-1 (C2 domain-containing protein;Synaptotagmin-1)
- snt-2 (Synaptotagmin 2)
- snt-3 (C2 domain-containing protein)
- snt-4 (C2 domain-containing protein)
- snt-5 (C2 domain-containing protein)
- snt-6 (C2 domain-containing protein)
- snt-7 (C2 domain-containing protein)

Set: calcium-dependent phospholipid binding (GO:0005544)
